Organism: Homo sapiens
Source: DSigDB
Evidence: PubChem bioassay activity

Targets (6):
- ARRB1 (arrestin beta 1)
- CYP1A2 (cytochrome P450 family 1 subfamily A member 2)
- CYP2C19 (cytochrome P450 family 2 subfamily C member 19): Potency 1.9953 uM
- CYP2C9 (cytochrome P450 family 2 subfamily C member 9): Potency 6.3096 uM
- DRD2 (dopamine receptor D2)
- EIF2AK3 (eukaryotic translation initiation factor 2 alpha kinase 3)

Compound: aniracetam
